# endocardial cushion development

Organism: Gallus gallus
Source: Gene Ontology annotations
Aspect: biological process
Evidence codes: IEA electronic annotation

The progression of a cardiac cushion over time, from its initial formation to the mature structure. The endocardial cushion is a specialized region of mesenchymal cells that will give rise to the heart septa and valves.

Genes annotated directly: involved in, IEA (4):
A0A8V0XN14 BMPR2 BMP4 GATA4

Further genes annotated to more specific terms (19):
ADAMTS5, ATVR1, BMP2, BMP5, BMP7, BMPR1A, GATA5, HEYL, ISL1, JAG1, NOG, NOS3, NOTCH1, RBPJ, TBX2, TBX20, TBX3, TGFB2, TGFB3

Identifier: GO:0003197
Parent terms: is a mesenchyme development; part of heart development
Child terms with annotated genes: endocardial cushion morphogenesis (18); endocardial cushion cell differentiation (2)
